# AATF (apoptosis antagonizing transcription factor)

Organism: Homo sapiens
Source: TFLink, small- and large-scale evidence

Targets (6):
TP53, CDKN1A, MYC, KLK3, KLKB1, BAX
